# Hepatic Stupor

Organism: Homo sapiens
Source: DisGeNET, all sources
Class: Disease or Syndrome

Score 0.3 or more (13):
TSPO, GABRA1, GABRB1, GABRG2, GC, GLUL, LTA, MAOA, MAOB, NOS1, OPRM1, PRKDC, TNF

UMLS: C0751198
